# abnormal arcus anterior morphology

Organism: Mus musculus
Source: Mouse Genome Informatics, Mammalian Phenotype annotations of single-gene genotypes

any structural anomaly in the arch that connects the lateral masses of the atlas anteriorly and articulates with the anterior articular facet of the dens of the axis

Genes whose perturbation gives this phenotype (7):
- Hoxb2 (homeobox B2): Hoxb2<tm1Mrc>/Hoxb2<tm1Mrc> PMID:9012503; Hoxb2<tm1Mrc>/Hoxb2<+> PMID:9012503
- Hoxd3 (homeobox D3): Hoxd3<tm2Mrc>/Hoxd3<tm3(Hoxa3)Mrc> PMID:10688203
- Kmt2a (lysine (K)-specific methyltransferase 2A): Kmt2a<tm1Djab>/Kmt2a<tm1Djab> PMID:16618927; Kmt2a<tm1.1Jjdh>/Kmt2a<tm1.1Jjdh> PMID:23934123
- Pcgf6 (polycomb group ring finger 6): Pcgf6<tm1.2Hko>/Pcgf6<tm1.2Hko> PMID:28304275
- Tasp1 (taspase, threonine aspartase 1): Tasp1<tm1.1Jjdh>/Tasp1<tm1.1Jjdh> PMID:16951254
- Tbx1 (T-box 1): Tbx1<tm1(Fgf8)Vite>/Tbx1<+> PMID:16696966
- Tshz1 (teashirt zinc finger family member 1): Tshz1<tm1Core>/Tshz1<tm1Core> PMID:17586487

Further genes annotated to more specific terms (3):
Chrd, Hoxd1, Nkx3-2

Identifier: MP:0009879
Synonyms: abnormal anterior arch morphology; abnormal arcus anterior atlantis
Parent terms: is a abnormal cervical atlas morphology
Child terms with annotated genes: absent arcus anterior (5)
